N-acetylneuraminate lyase activity
Escherichia coli K-12, Gene Ontology annotations

Catalysis of the reaction: N-acetylneuraminate = N-acetyl-D-mannosamine + pyruvate.

Identifier: GO:0008747
Parent terms: is a oxo-acid-lyase activity
Aspect: molecular function
Evidence codes: EXP inferred from experiment; IBA biological aspect of ancestor; IDA direct assay; IEA electronic annotation

Genes annotated directly (1):
- nanA (N-acetylneuraminate lyase): enables, EXP PMID:12711733; IDA PMID:1646603; EXP PMID:24521460; EXP PMID:33895133; 2 more
